right lung cranial lobe lobar bronchus mesenchyme
Mus musculus, Alliance of Genome Resources curated wild-type expression

Identifier: EMAPA:17993
Parent terms: is a right lung mesenchyme; is a lobar bronchus mesenchyme; part of right lung cranial lobe lobar bronchus
Aspect: anatomical structure

Genes expressed here (1):
- Sfi1 (Sfi1 homolog, spindle assembly associated (yeast)): (TS23, RNA in situ) PMID:21267068
